Organism: Homo sapiens
Source: miEAA, GO Annotations indirect mature

microRNAs (62):
- hsa-miR-548y
- hsa-miR-548ac
- hsa-miR-548h-3p
- hsa-miR-548ap-5p
- hsa-miR-5690
- hsa-miR-548d-3p
- hsa-miR-148b-3p
- hsa-miR-548ae-5p
- hsa-miR-548aq-5p
- hsa-miR-548i
- hsa-miR-6514-3p
- hsa-miR-574-5p
- hsa-miR-548j-5p
- hsa-miR-548t-3p
- hsa-miR-548ab
- hsa-miR-548h-5p
- hsa-miR-559
- hsa-miR-495-3p
- hsa-miR-548c-5p
- hsa-miR-548ap-3p
- hsa-miR-548d-5p
- hsa-miR-548am-5p
- hsa-miR-3065-5p
- hsa-miR-3944-5p
- hsa-miR-548ad-5p
- hsa-miR-4704-5p
- hsa-miR-3973
- hsa-miR-4789-5p
- hsa-miR-548o-5p
- hsa-miR-655-3p
- hsa-miR-8075
- hsa-miR-675-3p
- hsa-miR-3121-3p
- hsa-miR-214-5p
- hsa-miR-548aa
- hsa-miR-5047
- hsa-miR-10b-5p
- hsa-miR-548z
- hsa-miR-6867-5p
- hsa-miR-548bb-3p
- hsa-miR-548ar-5p
- hsa-miR-223-5p
- hsa-miR-548bb-5p
- hsa-miR-31-3p
- hsa-miR-548as-5p
- hsa-miR-3912-5p
- hsa-miR-548au-5p
- hsa-miR-218-5p
- hsa-miR-548w
- hsa-miR-5688
- hsa-miR-6811-3p
- hsa-miR-548ay-5p
- hsa-miR-4660
- hsa-miR-548b-5p
- hsa-miR-487b-3p
- hsa-miR-548a-5p
- hsa-miR-487a-3p
- hsa-miR-6768-5p
- hsa-miR-4728-3p
- hsa-miR-134-5p
- hsa-miR-548ak
- hsa-miR-1301-3p

microRNA set: type II activin receptor binding (GO:0070699)
